Structure: embryonic abdominal segment 3
Species: Drosophila melanogaster
Database: Alliance of Genome Resources curated wild-type expression
Description: Any abdominal segment 3 of the embryo.
Identifier: FBbt:00000175
Parent terms: is a abdominal segment 3; is a embryonic anterior abdominal segment
Child terms with annotated genes: embryonic abdominal 3 neuromere (1)

Genes expressed here (2):
- Dh44 (Diuretic hormone 44): (embryonic stage 17, RNA in situ) PMID:23010511; (embryonic stage 16, RNA in situ) PMID:23010511
- Ubx (Ultrabithorax): (embryonic stage, immunohistochemistry) PMID:12223408
